rRNA (pseudouridine) methyltransferase activity
Sus scrofa, Gene Ontology annotations

Catalysis of the transfer of a methyl group from S-adenosyl-L-methionine to a pseudouridine residue in an rRNA molecule.

Identifier: GO:0070037
Parent terms: is a rRNA methyltransferase activity
Aspect: molecular function
Evidence codes: IBA biological aspect of ancestor; IEA electronic annotation

Genes annotated directly (1):
- EMG1 (EMG1 N1-specific pseudouridine methyltransferase): enables, IEA; IBA
